Gene set: Negative Regulation of Developmental Growth (GO:0048640)
Species: Homo sapiens
Database: Enrichr library GO Biological Process 2026
Set type: genes annotated to a Gene Ontology biological process
Resource: http://www.geneontology.org/

Genes (35):
- ABHD17A (abhydrolase domain containing 17A, depalmitoylase)
- BBS2 (Bardet-Biedl syndrome 2)
- BCL11A (BCL11 transcription factor A)
- CDKL3 (cyclin dependent kinase like 3)
- CDKN1A (cyclin dependent kinase inhibitor 1A)
- CDKN1B (cyclin dependent kinase inhibitor 1B)
- DCC (DCC netrin 1 receptor)
- DIP2B (DIP2 acetate--CoA ligase B (putative))
- DUSP10 (dual specificity phosphatase 10)
- FGF13 (fibroblast growth factor 13)
- FGFR3 (fibroblast growth factor receptor 3)
- GDF15 (growth differentiation factor 15)
- GNAS (GNAS complex locus)
- KIAA0319 (KIAA0319)
- MAG (myelin associated glycoprotein)
- MAP2 (microtubule associated protein 2)
- MSTN (myostatin)
- MT3 (metallothionein 3)
- MYOZ1 (myozenin 1)
- OSTN (osteocrin)
- PTCH1 (patched 1)
- PTEN (phosphatase and tensin homolog)
- PTPRS (protein tyrosine phosphatase receptor type S)
- RNF6 (ring finger protein 6)
- RTN4 (reticulon 4)
- RTN4R (reticulon 4 receptor)
- SEMA3G (semaphorin 3G)
- SEMA6C (semaphorin 6C)
- SEMA6D (semaphorin 6D)
- TRIM46 (tripartite motif containing 46)
- ULK1 (unc-51 like autophagy activating kinase 1)
- ULK2 (unc-51 like autophagy activating kinase 2)
- WWC1 (WW and C2 domain containing 1)
- WWC2 (WW and C2 domain containing 2)
- WWC3 (WWC family member 3)
